# thrombocytosis

Organism: Mus musculus
Source: Mouse Genome Informatics, Mammalian Phenotype annotations of single-gene genotypes

greater than the normal numbers of the non-nucleated cells found in the blood and involved in blood coagulation

Genes whose perturbation gives this phenotype (130):
- Abcb4 (ATP-binding cassette, sub-family B member 4): Abcb4<em1(IMPC)H>/Abcb4<em1(IMPC)H>
- Add1 (adducin 1): Add1<tm1Llp>/Add1<tm1Llp> PMID:18723693
- Agbl4 (ATP/GTP binding protein-like 4): Agbl4<Tn(pb-Act-RFP)1.080115015-HRAZhu>/Agbl4<Tn(pb-Act-RFP)1.080115015-HRAZhu> PMID:25332286
- Agtr1a (angiotensin II receptor, type 1a): Agtr1a<em1(IMPC)Rbrc>/Agtr1a<em1(IMPC)Rbrc>
- Akap19 (A-kinase anchoring protein 19): 1700019D03Rik<tm1.1(NCOM)Mfgc>/1700019D03Rik<tm1.1(NCOM)Mfgc>
- Ampd2 (adenosine monophosphate deaminase 2): Ampd2<tm1b(EUCOMM)Hmgu>/Ampd2<tm1b(EUCOMM)Hmgu>
- Ank1 (ankyrin 1, erythroid): Ank1<MRI23420>/Ank1<+> PMID:22723917
- Anxa7 (annexin A7): Anxa7<tm1Ngl>/Anxa7<tm1Ngl> PMID:12925238
- Arpc1b (actin related protein 2/3 complex, subunit 1B): Arpc1b<tm1a(EUCOMM)Wtsi>/Arpc1b<tm1a(EUCOMM)Wtsi>
- Atp4a (ATPase, H+/K+ exchanging, gastric, alpha polypeptide): Atp4a<m1Btlr>/Atp4a<m1Btlr> PMID:21976678
- Atp6v1d (ATPase, H+ transporting, lysosomal V1 subunit D): Atp6v1d<tm1b(EUCOMM)Hmgu>/Atp6v1d<+>
- Babam1 (BRISC and BRCA1 A complex member 1): Babam1<Gt(IST11207B9)Tigm>/Babam1<Gt(IST11207B9)Tigm> PMID:25636339
- Bach2 (BTB and CNC homology, basic leucine zipper transcription factor 2): Bach2<tm1a(EUCOMM)Wtsi>/Bach2<tm1a(EUCOMM)Wtsi>
- Bak1 (BCL2-antagonist/killer 1): Bak1<tm1Thsn>/Bak1<tm1Thsn> PMID:17382885
- Bmal1 (basic helix-loop-helix ARNT like 1): Bmal1<tm1Bra>/Bmal1<tm1Bra> PMID:21799179; Bmal1<tm1Bra>/Bmal1<tm1Bra> PMID:16944268
- Brcc3 (BRCA1/BRCA2-containing complex, subunit 3): Brcc3<em1(IMPC)Wtsi>/Brcc3<em1(IMPC)Wtsi>
- Cbl (Cbl proto-oncogene): Cbl<tm1Ddlb>/Cbl<tm1Ddlb> PMID:9671496
- Cd55b (CD55 molecule, decay accelerating factor for complement B): Cd55b<tm1a(KOMP)Wtsi>/Cd55b<tm1a(KOMP)Wtsi>
- Ces2f (carboxylesterase 2F): Ces2f<tm1b(KOMP)Wtsi>/Ces2f<tm1b(KOMP)Wtsi>
- Clec10a (C-type lectin domain family 10, member A): Clec10a<tm1Hed>/Clec10a<tm1Hed> PMID:12077344
- Clic1 (chloride intracellular channel 1): Clic1<tm1.1Breit>/Clic1<tm1.1Breit> PMID:20049953
- Col4a5 (collagen, type IV, alpha 5): Col4a5<tm1b(EUCOMM)Wtsi>/Y; Col4a5<tm1b(EUCOMM)Wtsi>/Col4a5<tm1b(EUCOMM)Wtsi>
- Copg1 (coatomer protein complex, subunit gamma 1): Copg1<tm1a(EUCOMM)Wtsi>/Copg1<+>
- Coro1c (coronin, actin binding protein 1C): Coro1c<tm1d(KOMP)Wtsi>/Coro1c<tm1d(KOMP)Wtsi> PMID:31677819
- Cps1 (carbamoyl-phosphate synthetase 1): Cps1<em1(IMPC)H>/Cps1<+>
- Ctnnbip1 (catenin beta interacting protein 1): Ctnnbip1<tm1b(EUCOMM)Wtsi>/Ctnnbip1<+>
- Cxcr2 (C-X-C motif chemokine receptor 2): Cxcr2<tm1a(EUCOMM)Wtsi>/Cxcr2<tm1a(EUCOMM)Wtsi>
- Cyp19a1 (cytochrome P450, family 19, subfamily a, polypeptide 1): Cyp19a1<tm1b(EUCOMM)Hmgu>/Cyp19a1<tm1b(EUCOMM)Hmgu>
- Dbndd2 (dysbindin domain containing 2): Dbndd2<tm1b(EUCOMM)Wtsi>/Dbndd2<tm1b(EUCOMM)Wtsi>
- Dcc (DCC netrin 1 receptor): Dcc<Tg(H2-Kb-Jak2*V617F)1Shmd>/Dcc<+> PMID:18033315
- Dh (dominant hemimelia): Dh/Dh<+>
- Dmd (dystrophin, muscular dystrophy): Dmd<em1(IMPC)Hmgu>/Dmd<em1(IMPC)Hmgu>
- Dnttip1 (deoxynucleotidyltransferase, terminal, interacting protein 1): Dnttip1<tm1b(KOMP)Wtsi>/Dnttip1<+>
- Eftud2 (elongation factor Tu GTP binding domain containing 2): Eftud2<tm1b(KOMP)Wtsi>/Eftud2<+>
- Ep300 (E1A binding protein p300): Ep300<tm1Pkb>/Ep300<tm1Pkb> PMID:12384703; Ep300<tm1Pkb>/Ep300<+> PMID:12384703; Ep300<Plt6>/Ep300<Plt6> PMID:18684867
- Erap1 (endoplasmic reticulum aminopeptidase 1): Erap1<tm2b(EUCOMM)Wtsi>/Erap1<tm2b(EUCOMM)Wtsi>
- Ercc5 (excision repair cross-complementing rodent repair deficiency, complementation group 5): Ercc5<tm2b(EUCOMM)Hmgu>/Ercc5<+>
- Ermn (ermin, ERM-like protein): Ermn<em1(IMPC)H>/Ermn<em1(IMPC)H>
- Evl (Ena-vasodilator stimulated phosphoprotein): Evl<tm1b(KOMP)Wtsi>/Evl<tm1b(KOMP)Wtsi>
- Fbxo42 (F-box protein 42): Fbxo42<em1(IMPC)J>/Fbxo42<+>
- Fbxo7 (F-box protein 7): Fbxo7<tm1a(EUCOMM)Wtsi>/Fbxo7<tm1a(EUCOMM)Wtsi>
- Fech (ferrochelatase): Fech<m1Pas>/Fech<tm1.1(FECH*)Emi> PMID:28093505
- Fgf2 (fibroblast growth factor 2): Fgf2<tm1Doe>/Fgf2<tm1Doe> PMID:9461194
- Flt3 (FMS-like tyrosine kinase 3): Flt3<tm2.1Dosm>/Flt3<+> PMID:24255108
- Ftl1 (ferritin light polypeptide 1): Ftl1<em1(IMPC)Rbrc>/Ftl1<em1(IMPC)Rbrc>
- Gdap2 (ganglioside-induced differentiation-associated-protein 2): Gdap2<em1(IMPC)Wtsi>/Gdap2<em1(IMPC)Wtsi>
- Gls2 (glutaminase 2 (liver, mitochondrial)): Gls2<em1(IMPC)Tcp>/Gls2<em1(IMPC)Tcp>
- Gpr146 (G protein-coupled receptor 146): Gpr146<em1(IMPC)H>/Gpr146<em1(IMPC)H>
- Hba-a1 (hemoglobin alpha, adult chain 1): Hba-a1<tm1Led>/Hba-a1<tm1Led> PMID:9242562
- Hba-x (hemoglobin X, alpha-like embryonic chain in Hba complex): Hba-x<tm1Led>/Hba-x<tm1Led> PMID:9242562
- Hbs1l (Hbs1-like (S. cerevisiae)): Hbs1l<tm1a(KOMP)Wtsi>/Hbs1l<tm1a(KOMP)Wtsi>
- Hexb (hexosaminidase B): Hexb<tm1b(EUCOMM)Hmgu>/Hexb<tm1b(EUCOMM)Hmgu>
- Hipk3 (homeodomain interacting protein kinase 3): Hipk3<tm1b(EUCOMM)Hmgu>/Hipk3<tm1b(EUCOMM)Hmgu>
- Hprt1 (hypoxanthine phosphoribosyltransferase 1): Hprt1<tm1(Rcan1)Zyga>/Hprt1<+> PMID:23446734
- Igf2bp3 (insulin-like growth factor 2 mRNA binding protein 3): Igf2bp3<em1(IMPC)J>/Igf2bp3<em1(IMPC)J>
- Irag1 (inositol 1,4,5-triphosphate receptor associated 1): Irag1<em1(IMPC)Ccpcz>/Irag1<em1(IMPC)Ccpcz>
- Itgb2 (integrin beta 2): Itgb2<tm1Bay>/Itgb2<tm1Bay> PMID:8700894
- Jak2 (Janus kinase 2): Jak2<tm1.1Jlvl>/Jak2<tm1.1Jlvl> PMID:20472827; Jak2<tm2.2Jlvl>/Jak2<+> PMID:23863895; Jak2<m1Dlbr>/Jak2<+> PMID:24086539; 1 more
- Kcne2 (potassium voltage-gated channel, Isk-related subfamily, gene 2): Kcne2<tm1a(EUCOMM)Wtsi>/Kcne2<tm1a(EUCOMM)Wtsi> PMID:25127743
- Kit (Kit proto-oncogene receptor tyrosine kinase): Kit<Wads>/Kit<Wads> PMID:15731517
- Klhl42 (kelch-like 42): Klhl42<tm1b(EUCOMM)Hmgu>/Klhl42<tm1b(EUCOMM)Hmgu>
- Lair1 (leukocyte-associated Ig-like receptor 1): Lair1<tm1.1Jco>/Lair1<tm1.1Jco> PMID:22156345
- M7321Wlst: M7321Wlst/M7321Wlst<+> PMID:21924221
- M7323Wlst: M7323Wlst/M7323Wlst<+> PMID:21924221
- M7325Wlst: M7325Wlst/M7325Wlst<+> PMID:21924221
- Mdm4 (MDM4 regulator of p53): Mdm4<tm1.1Wahl>/Mdm4<tm1.1Wahl> PMID:19573810
- Mmaa (methylmalonic aciduria (cobalamin deficiency) type A): Mmaa<em1(IMPC)J>/Mmaa<em1(IMPC)J>
- Mpl (Mpl proto-oncogene, thrombopoietin receptor): Mpl<hlb219>/Mpl<+> PMID:19059699
- Myb (Myb proto-oncogene, transcription factor): Myb<M303V>/Myb<M303V> PMID:15691758; Myb<boo>/Myb<boo> PMID:20610815
- Mybbp1a (MYB binding protein (P160) 1a): Mybbp1a<tm1b(EUCOMM)Hmgu>/Mybbp1a<+>
- Mysm1 (myb-like, SWIRM and MPN domains 1): Mysm1<tm1a(KOMP)Wtsi>/Mysm1<tm1a(KOMP)Wtsi>
- Nlrp3 (NLR family, pyrin domain containing 3): Nlrp3<tm3.1Hhf>/Nlrp3<+> PMID:22558291
- Nosip (nitric oxide synthase interacting protein): Nosip<em1(IMPC)Tcp>/Nosip<+>
- Npm1 (nucleophosmin 1): Npm1<tm1Hft>/Npm1<+> PMID:23226219
- Nqo2 (N-ribosyldihydronicotinamide quinone reductase 2): Nqo2<tm1Akj>/Nqo2<tm1Akj> PMID:12351651
- Pacsin2 (protein kinase C and casein kinase substrate in neurons 2): Pacsin2<tm1b(EUCOMM)Hmgu>/Pacsin2<tm1b(EUCOMM)Hmgu>
- Paip1 (polyadenylate binding protein-interacting protein 1): Paip1<em1(IMPC)Tcp>/Paip1<em1(IMPC)Tcp>
- Pf4 (platelet factor 4): Pf4<tm1Mako>/Pf4<tm1Mako> PMID:14764524; Pf4<tm1Mako>/Pf4<+> PMID:14764524
- Pik3c2a (phosphatidylinositol-4-phosphate 3-kinase catalytic subunit type 2 alpha): Pik3c2a<Gt(OST288105)Lex>/Pik3c2a<Gt(OST288105)Lex> PMID:20974805
- Plt001: Plt001/Plt001<+> PMID:21553221
- plt005: plt005/plt005 PMID:21553221
- plt009: plt009/plt009 PMID:21553221
- Pole4 (polymerase (DNA-directed), epsilon 4 (p12 subunit)): Pole4<tm1(KOMP)Vlcg>/Pole4<tm1(KOMP)Vlcg> PMID:29754823
- Postn (periostin, osteoblast specific factor): Postn<tm1.1(KOMP)Vlcg>/Postn<tm1.1(KOMP)Vlcg>
- Ppp4r1 (protein phosphatase 4, regulatory subunit 1): Ppp4r1<em1(IMPC)Rbrc>/Ppp4r1<em1(IMPC)Rbrc>
- Pwwp3a (PWWP domain containing 3A, DNA repair factor): Pwwp3a<em1(IMPC)Tcp>/Pwwp3a<em1(IMPC)Tcp>
- Rad54l2 (RAD54 like 2 (S. cerevisiae)): Rad54l2<em1(IMPC)Tcp>/Rad54l2<+>
- Rgsc1716: Rgsc1716/Rgsc1716<+>
- Rnaseh2a (ribonuclease H2, large subunit): Rnaseh2a<em1(IMPC)Tcp>/Rnaseh2a<+>
- Rrm2b (ribonucleotide reductase M2 B (TP53 inducible)): Rrm2b<Gt(OST85254)Lex>/Rrm2b<Gt(OST85254)Lex> PMID:15723268
- Rtbdn (retbindin): Rtbdn<tm1a(EUCOMM)Wtsi>/Rtbdn<tm1a(EUCOMM)Wtsi>
- Runx1 (runt related transcription factor 1): Runx1<tm2.1Gss>/Runx1<tm2.1Gss> PMID:23823022
- Scarb2 (scavenger receptor class B, member 2): Scarb2<em2(IMPC)Tcp>/Scarb2<em2(IMPC)Tcp>
- Sf3b1 (splicing factor 3b, subunit 1): Sf3b1<tm1Hko>/Sf3b1<+> PMID:25481243
- Sfxn1 (sideroflexin 1): Sfxn1<tm1b(EUCOMM)Wtsi>/Sfxn1<tm1b(EUCOMM)Wtsi>
- Sgsh (N-sulfoglucosamine sulfohydrolase (sulfamidase)): Sgsh<em3(IMPC)Tcp>/Sgsh<em3(IMPC)Tcp>
- Sh2b3 (SH2B adaptor protein 3): Sh2b3<tm1Paw>/Sh2b3<tm1Paw> PMID:12070287; Sh2b3<tm1Paw>/Sh2b3<tm1Paw> PMID:20458146
- Sidt2 (SID1 transmembrane family, member 2): Sidt2<em1(IMPC)Wtsi>/Sidt2<em1(IMPC)Wtsi>
- Slc19a2 (solute carrier family 19 (thiamine transporter), member 2): Slc19a2<tm1Ejn>/Slc19a2<tm1Ejn> PMID:14567973
- Slc46a3 (solute carrier family 46, member 3): Slc46a3<tm1.1(KOMP)Vlcg>/Slc46a3<tm1.1(KOMP)Vlcg>
- Smc6 (structural maintenance of chromosomes 6): Smc6<tm1.1Arln>/Smc6<tm1.1Arln> PMID:23518413
- Snrnp40 (small nuclear ribonucleoprotein 40 (U5)): Snrnp40<em1Btlr>/Snrnp40<swp> PMID:31427773
- Steap3 (STEAP family member 3): Steap3<tm1.1Mdf>/Steap3<tm1.1Mdf> PMID:16227996; Steap3<tm1.1Atel>/Steap3<tm1.1Atel> PMID:18617898; Steap3<tm1b(EUCOMM)Hmgu>/Steap3<tm1b(EUCOMM)Hmgu>
- Suz12 (SUZ12 polycomb repressive complex 2 subunit): Suz12<Plt8>/Suz12<+> PMID:18416604
- Syngr2 (synaptogyrin 2): Syngr2<em1(IMPC)J>/Syngr2<em1(IMPC)J>
- Tent5a (terminal nucleotidyltransferase 5A): Tent5a<em1(IMPC)Ccpcz>/Tent5a<em1(IMPC)Ccpcz>
- Tent5c (terminal nucleotidyltransferase 5C): Tent5c<em1Hncs>/Tent5c<em1Hncs> PMID:31087039
- Thbs2 (thrombospondin 2): Thbs2<tm1Bst>/Thbs2<tm1Bst> PMID:9442117
- Tial1 (Tia1 cytotoxic granule-associated RNA binding protein-like 1): Tial1<tm1b(EUCOMM)Wtsi>/Tial1<+>
- Timm17b (translocase of inner mitochondrial membrane 17b): Timm17b<em1(IMPC)J>/Timm17b<em1(IMPC)J>
- Tmem212 (transmembrane protein 212): Tmem212<em1(IMPC)J>/Tmem212<em1(IMPC)J>
- Tmigd3 (transmembrane and immunoglobulin domain containing 3): Tmigd3<Tg(H2-K-CALR*)del52Shmd>/0 PMID:27807369
- Tpmt (thiopurine methyltransferase): Tpmt<tm1Rlng>/Tpmt<tm1Rlng> PMID:17510427; Tpmt<tm1Rlng>/Tpmt<+> PMID:17510427
- Trp73 (transformation related protein 73): Trp73<em1(IMPC)H>/Trp73<+>
- Trpm7 (transient receptor potential cation channel, subfamily M, member 7): Trpm7<tm1b(KOMP)Wtsi>/Trpm7<+>
- Trub1 (TruB pseudouridine (psi) synthase family member 1): Trub1<tm1b(EUCOMM)Hmgu>/Trub1<tm1b(EUCOMM)Hmgu>
- Ttc39b (tetratricopeptide repeat domain 39B): Ttc39b<tm1e(EUCOMM)Wtsi>/Ttc39b<tm1e(EUCOMM)Wtsi>
- Ttc7 (tetratricopeptide repeat domain 7): Ttc7<fsn-Jic>/Ttc7<fsn-Jic> PMID:16093647
- Urah (urate (5-hydroxyiso-) hydrolase): Urah<plt2>/Urah<plt2> PMID:20823251
- Usp32 (ubiquitin specific peptidase 32): Usp32<em1(IMPC)Mhzh>/Usp32<+>
- Usp33 (ubiquitin specific peptidase 33): Usp33<tm1a(EUCOMM)Wtsi>/Usp33<tm1a(EUCOMM)Wtsi>
- Zc3h12a (zinc finger CCCH type containing 12A): Zc3h12a<tm1Aki>/Zc3h12a<tm1Aki> PMID:19322177
- Zdhhc23 (zinc finger, DHHC domain containing 23): Zdhhc23<tm1.1(KOMP)Vlcg>/Zdhhc23<tm1.1(KOMP)Vlcg>
- Zfand2b (zinc finger, AN1 type domain 2B): Zfand2b<tm1Otin>/Zfand2b<tm1Otin> PMID:26692333
- Zfp219 (zinc finger protein 219): Zfp219<tm1b(EUCOMM)Hmgu>/Zfp219<+>
- Zfp36 (zinc finger protein 36): Zfp36<tm1Pjb>/Zfp36<tm1Pjb> PMID:24727475
- Zfp532 (zinc finger protein 532): Zfp532<em1(IMPC)J>/Zfp532<+>
- Zfp689 (zinc finger protein 689): Zfp689<tm1.1(KOMP)Vlcg>/Zfp689<tm1.1(KOMP)Vlcg>
- Zmynd12 (zinc finger, MYND domain containing 12): Zmynd12<em1(IMPC)J>/Zmynd12<em1(IMPC)J>
- Zranb1 (zinc finger, RAN-binding domain containing 1): Zranb1<tm1a(EUCOMM)Hmgu>/Zranb1<tm1a(EUCOMM)Hmgu>

Identifier: MP:0005505
Synonyms: increased platelet cell number; increased platelet count
Parent terms: is a abnormal platelet cell number; is a increased myeloid cell number
